regulation of cholesterol biosynthetic process
Xenopus tropicalis, Gene Ontology annotations

Any process that modulates the frequency, rate or extent of the chemical reactions and pathways resulting in the formation of cholesterol.

Identifier: GO:0045540
Synonyms: regulation of cholesterol anabolism; regulation of cholesterol biosynthesis; regulation of cholesterol formation; regulation of cholesterol synthesis
Parent terms: is a regulation of cholesterol metabolic process; is a regulation of sterol biosynthetic process; is a regulation of alcohol biosynthetic process
Regulates: regulates cholesterol biosynthetic process
Child terms with annotated genes: negative regulation of cholesterol biosynthetic process (2)
Aspect: biological process
Evidence codes: IBA biological aspect of ancestor

Genes annotated directly (1):
- scap (SREBF chaperone): involved in, IBA

Further genes annotated to more specific terms (2):
erlin1, erlin2
